microRNA set: SLC41A3
Species: Homo sapiens
Database: miEAA, miRTarBase mature

microRNAs (1):
- hsa-miR-10a-5p
